decreased meiotic sister chromatid separation
Schizosaccharomyces pombe, PomBase single-locus phenotype annotations

A cellular process phenotype in which the occurrence of meiotic sister chromatid separation is decreased.

Identifier: FYPO:0004570
Synonyms: decreased chromosome separation during meiosis II; reduced meiotic sister chromatid separation
Parent terms: is a abnormal meiotic sister chromatid segregation

Genes whose perturbation gives this phenotype (1):
- spo6 (Spo4-Spo6 kinase complex regulatory subunit Spo6): spo6delta (deletion, microscopy) PMID:10886372
